Relations of Homo sapiens ABHD17C in curated interaction databases, through Pathway Commons

ABHD17C interacts with A2M (IntAct) [PMID 32814053]; ABHD17A (BioGRID) [PMID 33961781]; APBB2 (IntAct) [PMID 32814053]; ATXN3 (IntAct) [PMID 32814053]; DNM2 (IntAct) [PMID 32814053]; GPR182 (BioGRID) [PMID 33961781]; GPR45 (BioGRID) [PMID 33961781]; HTT (IntAct) [PMID 32814053]; MECP2 (IntAct) [PMID 32814053]; MFSD4A (BioGRID) [PMID 33961781]; OPTN (IntAct) [PMID 32814053]; PEX26 (IntAct) [PMID 32814053]; PHYH (IntAct) [PMID 32814053]; SMN1 (IntAct) [PMID 32814053]; SMN2 (IntAct) [PMID 32814053]; SNCA (IntAct) [PMID 32814053]; TNIP2 (BioGRID) [PMID 27609421]; TOR1A (IntAct) [PMID 32814053]; TRIM54 (IntAct/BioGRID) [PMID 31391242]; VCP (BioGRID) [PMID 27762274].